Organism: Homo sapiens
Source: DISEASES (Jensen lab), experiments channel; confidence from 1 to 5

Genes annotated directly: confidence 1, TIGA (4):
- GOLIM4 (golgi integral membrane protein 4)
- HLA-B (major histocompatibility complex, class I, B)
- HLA-C (major histocompatibility complex, class I, C)
- WDR72 (WD repeat domain 72)

Term: proliferative diabetic retinopathy
This advanced, severe stage of diabetic retinopathy mainly occurs when many of the blood vessels in the retina close, preventing sufficient blood flow. In an attempt to supply blood to the area where the original vessels closed, the retina responds by growing new blood vessels, which is called neovascularization.
Identifier: DOID:13207
Synonyms: High risk PDR; High risk proliferative diabetic retinopathy; High risk proliferative retinopathy; PDR
Parent terms: is a diabetic retinopathy
